Mfhas1
Mus musculus, miEAA, miRTarBase mature

microRNAs (9):
mmu-miR-181a-5p, mmu-miR-223-3p, mmu-miR-136-5p, mmu-miR-3084-3p, mmu-miR-669b-5p, mmu-miR-5101, mmu-miR-340-5p, mmu-miR-758-3p, mmu-miR-3110-5p
